microRNA set: GO0061156 pulmonary artery morphogenesis
Species: Homo sapiens
Database: miEAA, miRWalk GO mature

microRNAs (16):
hsa-miR-34b-3p, hsa-miR-21-5p, hsa-miR-181a-5p, hsa-miR-335-5p, hsa-miR-200c-3p, hsa-miR-124-3p, hsa-miR-98-5p, hsa-miR-128-3p, hsa-miR-34a-5p, hsa-miR-524-5p, hsa-let-7b-5p, hsa-miR-590-3p, hsa-miR-103a-3p, hsa-miR-141-3p, hsa-miR-375-3p, hsa-miR-148b-3p
